Organism: Caenorhabditis elegans
Source: WormEnrichr library Coexpression Predicted GO Biological Process 2018
Set type: genes predicted for the term from their co-expression with genes already linked to it

Genes (133):
pst-2, app-1, aos-1, psme-3, gly-3, cox-15, rpn-5, nmrk-1, cope-1, mtm-1, hut-1, moc-1, mig-23, ppgn-1, fars-1, Y62E10A.6, pink-1, mif-3, mrpl-10, ech-4, tpk-1, dpm-1, ntp-1, C17G10.1, nsf-1,
F44E7.4, unc-32, mlst-8, sds-22, F46B6.6, cgt-3, ima-1, ehbp-1, copg-1, ate-1, clh-6, C04G6.4, coa-6, R03E9.2, pgap-1, trpp-6, haf-3, ire-1, tat-5, nstp-10, fcd-2, mutd-1, T16G12.6, F10B5.2, pgs-1,
hyl-1, F25G6.9, ggtb-1, algn-7, mogs-1, mcat-1, cogc-6, copd-1, marc-6, F45G2.9, acl-11, erl-1, vps-16, vacl-14, rad-8, cogc-1, C11D2.4, clh-5, pst-1, nra-2, erfa-3, pars-1, pmr-1, cfap-20, dhhc-6,
coq-5, dhod-1, eat-3, Y41C4A.9, mrpl-24, pigo-1, tag-123, der-2, algn-12, lcmt-1, zipt-11, fzo-1, rfth-1, odr-8, josd-1, nepr-1, ddl-3, cup-15, coq-2, F30F8.9, odr-4, natb-1, pdi-3, hmgr-1, F13H10.3,
Y38C1AB.1, idi-1, gro-1, tmem-208, npp-22, vps-51, cogc-5, haf-6, K05C4.5, fdps-1, usp-46, Y45F10D.7, pfut-1, tol-1, C47E12.2, ZK524.4, dhhc-3, ZK858.6, adm-4, snx-27, xpo-3, ufd-3, nol-9, nuo-4, R05G6.5,
uba-1, hmp-2, cogc-3, got-2.1, coq-8, algn-8, sqv-7, tufm-2

Gene list: protein processing (GO:0016485)
